Organism: Homo sapiens
Source: Probes & Drugs

Targets (4):
- CYP1A2 (cytochrome P450 family 1 subfamily A member 2): biochemical pActivity 4.5
- HRH1 (histamine receptor H1): cellular pActivity 4.8
- HRH2 (histamine receptor H2): agonist; biochemical pActivity 6.4; cellular pActivity 5.96
- HRH4 (histamine receptor H4): biochemical pActivity 5.3; cellular pActivity 5.3

Compound: AMTHAMINE
